exopeptidase activity
Xenopus tropicalis, Gene Ontology annotations

Catalysis of the hydrolysis of a peptide bond not more than three residues from the N- or C-terminus of a polypeptide chain, in a reaction that requires a free N-terminal amino group, C-terminal carboxyl group or both.

Identifier: GO:0008238
Parent terms: is a peptidase activity
Child terms with annotated genes: aminopeptidase activity (23); carboxypeptidase activity (39); metalloexopeptidase activity (56); dipeptidyl-peptidase activity (6); peptidyl-dipeptidase activity (2); dipeptidase activity (12); cysteine-type exopeptidase activity (7); serine-type exopeptidase activity (9)
Aspect: molecular function
Evidence codes: IEA electronic annotation

Genes annotated directly (1):
- tpp2 (tripeptidyl peptidase 2): enables, IEA

Further genes annotated to more specific terms (84):
ace, ace2, actmap, agbl1, agbl2, agbl3, agbl4, agbl5, agtpbp1, anpep, aopep, bend5, blmh, cndp1, cndp2, cpa1, cpa3, cpa6, cpb1, cpb2, cpd, cpe, cpm, cpn1, cpo,
cpo.2, cpo.4, cpq, cpvl, cpxm1, cpxm2, cpz, ctsa, ctsc, ctsz, darmin, dnpep, dpep1, dpep2, dpepe, dpp3, dpp4, dpp8, dpp9, enpep, erap1, ermp1, fap, folh1, hpn,
klf7, lap3, lnpep, LOC100487005, LOC100489361, LOC100490370, LOC105947369, lta4h, lvrn, metap1, metap1d, metap2, mindy1, mindy2, naalad2, naaladl1, npepl1, npepps, pepd, pm20d2, prcp, prss16, rnpep, rnpepl1, scpep1,
scrn1, scrn2, scrn3, tpp1, trhde, XB5767034, xpnpep1, xpnpep2, xpnpep3
